Organism: Homo sapiens
Source: Gene Ontology annotations
Aspect: molecular function
Evidence codes: IBA biological aspect of ancestor; IDA direct assay; IEA electronic annotation; NAS non-traceable author statement; TAS traceable author statement

Genes annotated directly (6):
- OTUB1 (OTU deubiquitinase, ubiquitin aldehyde binding 1): enables, IDA PMID:18954305
- COPS5 (COP9 signalosome subunit 5): enables, TAS; IBA
- USP21 (ubiquitin specific peptidase 21): enables, IDA PMID:10799498
- UCHL3 (ubiquitin C-terminal hydrolase L3): enables, TAS
- SENP8 (SUMO peptidase family member, NEDD8 specific): enables, TAS; IEA; IBA
- COPS4 (COP9 signalosome subunit 4): enables, TAS

Complexes and other annotated entities (1):
- COP9 signalosome variant 2: enables, NAS PMID:24421388

GO term: deNEDDylase activity
An isopeptidase activity that cleaves NEDD8 from a target protein to which it is conjugated.
Identifier: GO:0019784
Synonyms: NEDD8-specific protease activity
Parent terms: is a ubiquitin-like protein peptidase activity
Child terms with annotated genes: cysteine-type deNEDDylase activity (1)
